NADH dehydrogenase complex assembly
Homo sapiens, Harmonizome dataset GO Biological Process Annotations 2025

The aggregation, arrangement and bonding together of a set of components to form an NADH dehydrogenase complex. (Gene Ontology, GO_0010257)

Link: http://amigo.geneontology.org/amigo/term/GO:0010257
Set type: biological process
Association: gene-biological process associations from curated gene annotations
Measurement: association by literature curation

Genes (36):
- ACAD9 (acyl-CoA dehydrogenase family member 9)
- BCS1L (BCS1 ubiquinol-cytochrome c reductase complex chaperone)
- COA1 (cytochrome c oxidase assembly factor 1)
- DMAC1 (distal membrane arm assembly component 1)
- DMAC2 (distal membrane arm assembly component 2)
- ECSIT (ECSIT signaling integrator)
- FOXRED1 (FAD dependent oxidoreductase domain containing 1)
- LYRM2 (LYR motif containing 2)
- MIURF (mitochondrial elongation factor 1 upstream open reading frame)
- NDUFA13 (NADH:ubiquinone oxidoreductase subunit A13)
- NDUFA6 (NADH:ubiquinone oxidoreductase subunit A6)
- NDUFAF1 (NADH:ubiquinone oxidoreductase complex assembly factor 1)
- NDUFAF2 (NADH:ubiquinone oxidoreductase complex assembly factor 2)
- NDUFAF3 (NADH:ubiquinone oxidoreductase complex assembly factor 3)
- NDUFAF4 (NADH:ubiquinone oxidoreductase complex assembly factor 4)
- NDUFAF5 (NADH:ubiquinone oxidoreductase complex assembly factor 5)
- NDUFAF6 (NADH:ubiquinone oxidoreductase complex assembly factor 6)
- NDUFAF7 (NADH:ubiquinone oxidoreductase complex assembly factor 7)
- NDUFAF8 (NADH:ubiquinone oxidoreductase complex assembly factor 8)
- NDUFB2 (NADH:ubiquinone oxidoreductase subunit B2)
- NDUFB3 (NADH:ubiquinone oxidoreductase subunit B3)
- NDUFC2 (NADH:ubiquinone oxidoreductase subunit C2)
- NDUFS1 (NADH:ubiquinone oxidoreductase core subunit S1)
- NDUFS2 (NADH:ubiquinone oxidoreductase core subunit S2)
- NDUFS3 (NADH:ubiquinone oxidoreductase core subunit S3)
- NDUFS4 (NADH:ubiquinone oxidoreductase subunit S4)
- NDUFS5 (NADH:ubiquinone oxidoreductase subunit S5)
- NDUFS7 (NADH:ubiquinone oxidoreductase core subunit S7)
- NDUFS8 (NADH:ubiquinone oxidoreductase core subunit S8)
- NUBPL (NUBP iron-sulfur cluster assembly factor, mitochondrial)
- OXA1L (OXA1L mitochondrial inner membrane insertase)
- TIMM21 (translocase of inner mitochondrial membrane 21)
- TMEM126A (transmembrane protein 126A)
- TMEM126B (transmembrane protein 126B)
- TMEM186 (transmembrane protein 186)
- TMEM70 (transmembrane protein 70)
